Organism: Caenorhabditis elegans
Source: WormEnrichr library GO Biological Process AutoRIF
Set type: genes linked to the term through PubMed papers that mention both

Genes (49):
- daf-8 (Smad protein daf-8)
- age-1 (Phosphatidylinositol 3-kinase age-1)
- daf-14 (Smad-related protein daf-14)
- fem-2 (Protein phosphatase fem-2)
- lin-1 (ETS domain-containing protein)
- pha-4 (Defective pharyngeal development protein 4)
- gap-2 (Ras GTPase-activating protein gap-2)
- fem-1 (Sex-determining protein fem-1)
- let-23 (Receptor tyrosine-protein kinase let-23;receptor protein-tyrosine kinase)
- ftt-2 (14-3-3 domain-containing protein;14-3-3-like protein 2)
- gap-1 (C2 domain-containing protein;GTPase Activating Protein family;Ras GTPase-activating protein gap-1)
- dpy-22 (Mediator of RNA polymerase II transcription subunit 12)
- lst-4 (PX domain-containing protein;Sorting nexin lst-4)
- sur-5 (Acetoacetyl-CoA synthetase)
- ced-3 (Cell death protein 3 subunit p17)
- mpk-1 (Mitogen-activated protein kinase mpk-1)
- smc-4 (Structural maintenance of chromosomes protein 4)
- daf-2 (Insulin-like receptor subunit beta;Protein kinase domain-containing protein;receptor protein-tyrosine kinase)
- ced-9 (Apoptosis regulator ced-9)
- fem-3 (Sex-determination protein fem-3)
- sli-1 (E3 ubiquitin-protein ligase CBL)
- ark-1 (Ack-related non-receptor tyrosine kinase)
- daf-16 (Forkhead box protein O)
- bar-1 (Beta-catenin/armadillo-related protein 1)
- pac-1 (GTPase-activating protein pac-1;PH domain-containing protein;Rho-GAP domain-containing protein)
- daf-18 (Phosphatidylinositol 3,4,5-trisphosphate 3-phosphatase and dual-specificity protein phosphatase daf-18)
- cul-4 (Cullin-4)
- amx-2 (monoamine oxidase)
- ced-4 (Cell death protein 4)
- unc-73 (CRAL-TRIO domain-containing protein;DH domain-containing protein;Rho guanine nucleotide exchange factor 26;Triple functional domain protein)
- gap-3 (Ras-GAP domain-containing protein;SH2 domain-containing protein)
- csp-3 (Non-catalytic caspase homolog csp-3)
- lipl-4 (Lipase lipl-4)
- lin-45 (Raf homolog serine/threonine-protein kinase)
- cbp-1 (Protein cbp-1)
- let-60 (Ras protein let-60)
- sem-5 (Sex muscle abnormal protein 5)
- tra-2 (Sex-determining transformer protein 2)
- gld-1 (Female germline-specific tumor suppressor gld-1)
- gld-2 (Poly(A) RNA polymerase gld-2;polynucleotide adenylyltransferase)
- vps-34 (Phosphatidylinositol 3-kinase catalytic subunit type 3)
- dpy-27 (Chromosome condensation protein dpy-27)
- daf-7 (Dauer larva development regulatory growth factor daf-7)
- dyn-1 (Dynamin)
- ccf-1 (CCR4-NOT transcription complex subunit 7)
- F15E6.3 (Glycine-rich cell wall structural protein)
- sir-2.1 (NAD-dependent protein deacetylase sir-2.1)
- rab-5 (small monomeric GTPase)
- epc-1 (Enhancer of polycomb-like protein)

Gene list: negative regulation of hydrolase activity (GO:0051346)
